Organism: Mus musculus
Source: TransmiR v3, ChIP-seq

Level 1: binding at a predicted promoter (50):
mmu-mir-101c, mmu-mir-12185, mmu-mir-12191, mmu-mir-12192, mmu-mir-12197, mmu-mir-12202, mmu-mir-142b, mmu-mir-146b, mmu-mir-17, mmu-mir-1843a, mmu-mir-1893, mmu-mir-18a, mmu-mir-1945, mmu-mir-1946b, mmu-mir-1951, mmu-mir-1956, mmu-mir-1968, mmu-mir-19a, mmu-mir-19b-1, mmu-mir-20a, mmu-mir-22, mmu-mir-26a-2, mmu-mir-3062, mmu-mir-3473f, mmu-mir-484,
mmu-mir-497b, mmu-mir-5113, mmu-mir-5119, mmu-mir-5129, mmu-mir-5136, mmu-mir-546, mmu-mir-5615-1, mmu-mir-5623, mmu-mir-5627, mmu-mir-6236, mmu-mir-688, mmu-mir-6899, mmu-mir-6926, mmu-mir-6939, mmu-mir-6948, mmu-mir-7013, mmu-mir-7023, mmu-mir-7038, mmu-mir-7046, mmu-mir-7054, mmu-mir-7227, mmu-mir-7666, mmu-mir-7687, mmu-mir-92a-1, mmu-mir-9718

Level 2: binding at a promoter supported by high-throughput data (152):
mmu-mir-6912, mmu-mir-1982, mmu-mir-7578, mmu-mir-6952, mmu-mir-7026, mmu-mir-107, mmu-mir-761, mmu-mir-7116, mmu-mir-6516, mmu-mir-686, mmu-mir-3620, mmu-mir-1949, mmu-mir-6936, mmu-mir-6997, mmu-mir-8114, mmu-mir-9769, mmu-mir-7682, mmu-mir-7045, mmu-mir-301a, mmu-mir-6960, mmu-mir-6913, mmu-mir-7068, mmu-mir-6925, mmu-mir-101b, mmu-mir-3084-2,
mmu-mir-142a, mmu-mir-3066, mmu-mir-3113, mmu-mir-5133, mmu-mir-6929, mmu-mir-7a-1, mmu-mir-6898, mmu-mir-3064, mmu-mir-5134, mmu-mir-7030, mmu-mir-207, mmu-mir-7674, mmu-mir-7003, mmu-mir-692-2, mmu-mir-1947, mmu-mir-6910, mmu-mir-7033, mmu-mir-6954, mmu-mir-6418, mmu-mir-706, mmu-mir-6902, mmu-mir-130b, mmu-mir-677, mmu-mir-7663, mmu-mir-21a,
mmu-mir-6930, mmu-mir-5120, mmu-mir-301b, mmu-mir-7081, mmu-mir-6965, mmu-mir-6918, mmu-mir-3473g, mmu-mir-7020, mmu-mir-719, mmu-mir-7652, mmu-mir-6922, mmu-mir-3061, mmu-mir-3535, mmu-mir-1957a, mmu-mir-7052, mmu-mir-7238, mmu-mir-8097, mmu-mir-5122, mmu-mir-423, mmu-mir-1b, mmu-mir-5618, mmu-mir-1839, mmu-mir-7002, mmu-mir-3076, mmu-mir-7051,
mmu-mir-155, mmu-mir-6392, mmu-mir-8103, mmu-mir-6921, mmu-mir-7650, mmu-mir-7071, mmu-mir-5107, mmu-mir-1291, mmu-mir-692-3, mmu-mir-1938, mmu-mir-6951, mmu-mir-5131, mmu-mir-7661, mmu-mir-3068, mmu-mir-3077, mmu-mir-1898, mmu-mir-1843b, mmu-mir-7063, mmu-mir-5130, mmu-mir-6345, mmu-mir-6897, mmu-mir-491, mmu-mir-7031, mmu-mir-7082, mmu-mir-671,
mmu-let-7f-2, mmu-mir-6945, mmu-mir-324, mmu-mir-30e, mmu-mir-7069, mmu-mir-30c-1, mmu-mir-6931, mmu-mir-7024, mmu-mir-877, mmu-mir-1942, mmu-mir-7670, mmu-mir-744, mmu-mir-1892, mmu-mir-7079, mmu-let-7g, mmu-mir-7647, mmu-mir-7009, mmu-mir-7036a, mmu-mir-103-2, mmu-mir-7017, mmu-mir-5621, mmu-mir-5114, mmu-mir-3618, mmu-mir-8093, mmu-mir-7021,
mmu-mir-7084, mmu-mir-1894, mmu-mir-6399, mmu-mir-7027, mmu-mir-7648, mmu-mir-7089, mmu-mir-6916, mmu-mir-7012, mmu-mir-7090, mmu-mir-7119, mmu-mir-6961, mmu-mir-7655, mmu-mir-98, mmu-mir-1967, mmu-mir-1960, mmu-mir-7083, mmu-mir-7062, mmu-mir-191, mmu-mir-6967-1, mmu-mir-7036b, mmu-mir-425, mmu-mir-186, mmu-mir-320, mmu-mir-6935, mmu-mir-664,
mmu-mir-7665, mmu-mir-1306

Transcription factor: Zmiz1 (zinc finger, MIZ-type containing 1)
